# MYBL2 (MYB proto-oncogene like 2)

Organism: Homo sapiens
Source: LncTarD

Positively regulated targets (1):
- PITPNA-AS1 (PITPNA antisense RNA 1): Triple-negative breast cancer, transcriptional regulation, cancer progression(+); PMID 34353336
